# dinucleotide insertion or deletion binding

Organism: Canis lupus familiaris
Source: Gene Ontology annotations
Aspect: molecular function
Evidence codes: IEA electronic annotation

Binding to a double-stranded DNA region containing a dinucleotide insertion or deletion.

Genes annotated directly (3):
- MSH2 (mutS homolog 2): contributes to, IEA
- MSH3 (mutS homolog 3): contributes to, IEA
- PCNA (proliferating cell nuclear antigen): enables, IEA

Identifier: GO:0032139
Parent terms: is a DNA insertion or deletion binding
Child terms with annotated genes: dinucleotide repeat insertion binding (2)
